# ZNF775 (zinc finger protein 775)

Organism: Homo sapiens
Source: ChEA3 tissue library, colon
Content: genes co-expressed with the factor in samples of this tissue

Co-expressed genes (300):
TMEM175, SPSB3, SGF29, FLYWCH2, ZFPM1, GALT, TP53I13, MTG1, CCDC61, TBC1D10A, RANBP3, CCDC159, RNF5, CHMP6, MAP1LC3A, REEP4, COMMD7, DCAKD, MRPL34, WASH3P, ZFPL1, NDUFA3, C8orf82, TMEM134, AC241585.1,
COPE, NDUFB11, SGSM3, RNF25, ZNF767P, SUGP1, CDPF1, PEX16, PPDPF, TTC33, ABHD14B, RP11-20I23.3, NDUFA7, PCTP, STX5, BABAM1, CYTH1, FXYD1, PIN1, RABEP2, RP11-77K12.1, TRPT1, C1orf210, CAAP1, F8A3,
TMEM143, DHRS4, ATAT1, POLR2I, B3GNT8, BORCS8-MEF2B, ADGRF3, OST4, B3GAT3, DCAF6, ARAF, NDUFC2-KCTD14, C14orf119, CCL15-CCL14, MRPL43, RPP25L, TMUB1, AUP1, CIAO3, ETFRF1, SLC22A17, APBA3, PLPBP, RETREG3, SPIB,
ATP23, AC104532.2, ABHD8, BBS1, JOSD2, ATP5PF, CDADC1, TMSB4XP4, RP11-561C5.4, NAA38, ZNF282, MIF4GD, HOXA3, USF1, PIK3R2, C14orf93, SLC35A4, NDUFB10, PEX14, METTL26, BOLA3, GSS, RBX1, ZBTB17, ABCC11,
TRIP4, C12orf57, RP11-80H5.5, COX6B1, YIPF2, MCEE, MUS81, BIN3, SLC75A1, GOLGA7, CDK2AP2, ANKMY1, ZNF691, SIRT7, TUBGCP2, PRSS3, TRABD, OXNAD1, SMIM19, PRMT2, LRRC24, OGDH, C1orf50, PMS2P1, CAMTA1,
DPM2, RP5-874C20.8, ZNF606, BRK1, ZNF576, EMC4, NMNAT3, COG1, STX8, ZNF226, OTUB1, BLOC1S4, PMF1-BGLAP, IQSEC2, FSAF1, DNAJC4, ACBD4, BTD, SLC29A3, ATP6AP1, FKBP2, AC004980.7, ZNF687, RABGGTA, TAB1,
NPHP3-ACAD11, BAD, AC011513.3, HAUS7, LAMTOR1, DDX49, RP4-613B23.5, RPS28, COA3, SNAPC2, UBXN11, COX6C, STK16, DTNBP1, CLPTM1, KXD1, TMEM60, PAM16, RNF146, LMF1, WDR83OS, ZNF672, MED16, ATF1, SUCLG1,
RAB4B-EGLN2, RAB11B, ZNF706, TCHP, C9orf152, ZSCAN16, C19orf53, ATP6V0D1, NELFE, TMEM69, DHRS4L2, RP11-244H3.4, NDUFB6, EIF4EBP3, MRPL2, SPATA2L, STXBP2, POP4, PIN4, FARS2, ELL, ATOH1, LRRC26, NDUFB4, CXCL14,
C20orf96, RAD23A, BRME1, TMEM230, ABHD11, RDH5, DAD1, PLPP6, STARD5, ZNF232, GAL3ST2, SYNJ2BP-COX16, TMEM72, TREX1, MARCHF3, NDUFA12, PFN1, RP11-196G11.1, MTLN, C1orf52, UBE2L5, DNAJC15, TRAPPC14, PPP1R7, PRXL2B,
NOL7, ADGRG1, CHCHD5, DHX16, RP11-371E8.4, GLOD5, DPM3, IAH1, MFSD8, PDCL3, NRF1, CST3, OLFML3, GARIN5A, GPR35, NDUFA10, TSLIG1, DYNLRB1, SMDT1, EXOSC5, ACOT8, SH3BGRL3, SSH3, ANG, CCDC92B,
TSTD1, RP11-26J3.4, TECR, TMEM98, MAT2B, NXPE4, GTF3C5, ARL6IP6, SCAF1, FCGRT, LYPLA2, ADIPOR1, PRR15L, CARD19, FBXO46, COA4, RP11-849H4.2, FOLR2, COX14, WBP1, CUX1, H2AJ, PPOX, HCFC1R1, CCR10,
SQOR, ZBTB45, ZDHHC12, AL358852.1, RNASEK, ISCA1, NUDT16L2P, CPTP, TCN2, ZFP64, ZNRF2, DNAJC17, GNG5, MPV17, TMEM183A, EIF2B1, BOLA2, TMEM171, TFPT, PHGR1, KMT5C, RP11-475E11.9, ZSCAN18, ATP5MJ, LXN
